aspartate binding
Homo sapiens, Gene Ontology annotations

Binding to aspartate, the alpha-amino-acid anion of 2-aminobutanedioic acid that has formula C4H5NO4.

Identifier: GO:0070335
Synonyms: aspartic acid binding
Parent terms: is a amino acid binding; is a carboxylic acid binding
Aspect: molecular function
Evidence codes: ISS sequence or structural similarity

Genes annotated directly (1):
- CAD (carbamoyl-phosphate synthetase 2, aspartate transcarbamylase, and dihydroorotase): enables, ISS
